Organism: Homo sapiens
Source: Harmonizome dataset CCLE Cell Line Gene Expression Profiles
Set type: cell line
Association: gene-cell line associations by differential expression of gene across cell lines
Measurement: gene expression by microarray

High expression (161):
CDH8 CHRDL1 SERAC1 FLJ31356 KIRREL3 PDE1C PSMC2 ASTN1 TENM2 CABP7 PCDHB7 CEMIP LAYN GOPC KCNIP1 PALLD FBXO32 LINC00312 PDAP1 ZIC1 MSTN MOXD1 CPM HSPA5 NR2E1
GFAP NT5DC3 LINC00323 NTRK3 SYNDIG1 MFAP5 GLT8D2 FXYD7 HAPLN1 THY1 SFRP4 HRCT1 LMCD1 ALPK2 CXCL14 SPATA22 RARB COL11A1 UBE2H HTR2A COL10A1 GABBR2 CD180 PCDHB16 ACKR1
PGRMC2 NDUFC2 NKAIN3 TIAM2 PCDHB10 FAM131B CCDC126 MALT1 NLGN1 CCDC80 DENND2A TMTC1 LOC730101 ASPN GLIPR2 ILDR2 ARSJ AMOT PI15 LYPD6B CHRNB1 FKTN PIPOX PRR5L RECK
HOATZ AMPH PDE4DIP MIR9-2HG PRSS23 RABGEF1 TMEM248 LOC100130705 SNTB2 PCDHGB7 PRELP TMEFF2 GAS6 PDGFD CADM3 FLG SPTBN5 PGM2L1 SDC2 ERBIN FHL1 ITGA7 GFRA1 GADD45B PCDH20
VXN CHN1 FAT3 HOXB3 PLD5 TPMT AQP4 RFX4 FRMPD4 MTMR10 CSTPP1 ZIC4 FAM107A TGFB2 GLYATL2 ANXA2P2 SOX14 SNX7 NRG1 EDIL3 FABP7 RNF150 LGI1 TRAM2 PGRMC1
ZNF385D STAG3L4 RGS5 MAP1LC3C SEMA3C MYH2 LRP1B ANXA2P1 NPHP1 LOC100507165 NXPH2 MIR22HG SLC16A2 CCDC107 GPC4 LIX1 RNF112 CDH13 MATN2 PCDHB17P COL1A2 GPC6 LRRC2 RFTN2 NOX4
TEK CSN2 IGSF1 CD99P1 LOC100506047 NFASC LOC100506558 HOXB2 LHX9 SAMTOR CCDC146

Low expression (354):
KDM1A, RIOX1, NHLRC2, TTC5, AGXT, PGLYRP2, SRSF5, OPRD1, ZBTB25, NRDE2, SRRM1, LSM14B, CORO6, PDHA2, SELENOO, ZBTB48, SVOPL, PRORP, MED6, BRF1, HMGXB4, NDST3, FRA10AC1, XAB2, CAV3,
TCF20, LOC100505666, FREY1, CLCN6, ARHGAP27P1, DEPDC5, UPF2, YY1, MTHFR, TMCO5A, AQR, MARCHF8, BATF2, CDH19, HAUS4, PNLDC1, AFMID, ANKRD33, RABGGTA, FGF17, ZNF837, PATZ1, PHACTR4, LY6G5C, TSPYL2,
ZMAT5, PCDHGC5, GON7, MYCN, SLC35E3, BSN, NOL12, SIRAL2, CEACAM21, TIAL1, NUMB, COQ6, IKZF5, LOC100132891, ALG12, COXFA4L2, WAC, PPP1R14A, USF2, DENND4B, SNORA68, POLR3A, LINC00028, THAP7, TRABD,
MUC5B, NADK, FIGNL1, COA7, TRIM11, WDR20, PRELID3B, MAB21L3, KCNK13, SNRPD3, RNF31, SULT1C4, LYSET, LOC100505685, SAMD3, FBLN2, FOXB1, CRKL, DVL1, ERO1A, FBXO42, IZUMO2, CYP4X1, DNAJC11, DCAF5,
CSF3, FBXL15, PIM3, PANK4, EP300, HMGA1, EAPP, SPATA8, PPP1R3E, EFCAB11, SMG5, VTI1A, CXCR2, NET1, SLIRP, RCOR1, SCN1A, ITGA2B, C1orf159, PPP2R2D, ADH7, PGD, SFR1, TLE3, SETD3,
TIMM9, WAPL, MRPS16, SIRT1, TNXB, XRCC3, RPA2, DCAF4L1, GPN2, CEP104, CACNA2D2, ZC3HAV1L, IGLV3-19, FLJ20712, SNORD104, GRM1, CHD8, MTHFD2, PDCD11, CD80, SNW1, ECE2, RCCD1, ZNF778, TMEM39B,
BCR, ATXN3, LOC401052, DEFB132, PPP4R1L, U2AF1L4, MST1L, ZNF581, WASF2, LOC284661, TSLIG3C, PITHD1, ZBED4, FSHR, LOC100505782, TFIP11, RPL3L, PPP4R3A, SNORA71B, ZDHHC6, ZBTB17, KCNJ4, SMNDC1, GSC, NCAPH2,
MRPL43, RPS6KA5, FRMD7, OMA1, EIF3D, GPATCH3, ARHGAP19, LETMD1, SUFU, GTPBP1, DDX21, ST6GALNAC1, ARHGAP33, RAB3C, IGLL3P, ASIC5, EIF3A, SPSB2, PWWP2B, TBC1D22B, INTS11, CCL13, HSF4, KAT6B, LOC389906,
SLC25A1, PRMT2IP, ARMH3, RSPO4, ASCC1, OPRM1, KIRREL3-AS3, CEBPE, CD5, FAM3D, KPNA6, PGBD2, UBXN11, WDR89, RPL11, ACAP3, TMEM170A, ZNF221, ARF6, FBXO7, PNLIPRP1, PUSL1, VRTN, AGO2, NGDN,
NAGA, TREML1, SCGB3A1, SBF1, PARP2, LOC100506319, MARK2, CALR3, ACY3, EXOC5, RNF149, AZU1, GID8, ORM2, SCO2, SDHB, NDUFB8, C22orf39, MINDY2, MIEF1, STXBP5L, EIF3L, RHBG, RHD, PITPNB,
CABIN1, MASTL, FLRT1, DSG1, NUP50, CYBA, SAMM50, CCS, ITPK1-AS1, LUZP1, MAGEA4, PCYT2, KRT6C, APEX1, POLL, RRP7A, UBR4, JRK, SPEN, SPTSSB, REG1CP, AGAP2, GCLC, VPS13D, ZNF276,
LOC100506403, MACO1, RAD9A, P2RX1, LINC00293, CHUK, UBE2J2, VCPKMT, PCK2, ARID1A, PPRC1, EXOSC1, MTA1, CR1, PPIL2, PPP6R1, BRD1, KHNYN, IRX4, DCAF11, PLCH2, PIP4P1, TYMP, TUBBP5, PES1,
YTHDF2, LRP5L, PWRN1, AKAP8, LINC00029, TRIM17, LYZL4, ERH, SMG7, C1QB, UBE4B, RPRD1B, SLAMF8, WRAP73, KLHL28, AK7, MARK3, RPS19BP1, ACADS, GGA1, ZNF593, N4BP2L2-IT2, GTF2A1, C11orf71, ZBTB8B,
GMPR2, LVRN, MORC2, GUCD1, HPS4, CRH, MLLT10, IGLV3-25, NDST2, UBE2O, HIF1AN, PID1, NOP10, SPAM1, NEB, SMARCB1, ASIC4, TTLL5, RHOV, HNRNPF, DEFB123, TAF1, LOC284023, AMN, SNU13,
VWA1, PGP, WARS1, FANCM

Gene list: KNS81
cell line derived from central nervous system (Cancer Cell Line Encyclopedia)
